Set: poly(A) binding (GO:0008143)
Species: Caenorhabditis elegans
Database: WormEnrichr library Coexpression Predicted GO Molecular Function 2018
Set type: genes predicted for the term from their co-expression with genes already linked to it

Genes (197):
tub-2, elt-3, madd-2, efn-4, max-2, unc-5, egl-19, ceh-27, hmp-1, par-1, myrf-2, nsy-4, lin-10, ceh-32, unc-16, F14B4.1, plr-1, alg-2, grdn-1, pac-1, phm-2, let-60, C17H11.6, dot-1.1, let-418,
ptp-3, ttyh-1, sop-2, rhgf-2, syd-1, ceh-20, inx-1, ama-1, inx-3, sma-9, cfz-2, hrpa-1, pat-9, sea-2, syg-2, osg-1, mig-15, zip-9, rga-2, unc-2, magi-1, siah-1, sor-1, gldi-4, gid-2,
syd-2, F43B10.1, sym-2, alg-1, pkn-1, dep-1, chd-3, inx-5, ptrn-1, cfi-1, plx-1, sca-1, ceh-36, cdc-14, pqn-80, pros-1, elt-6, gsk-3, lit-1, ark-1, mapk-15, unc-129, egl-46, src-1, dsh-1,
nsy-1, csnk-1, mls-2, gsa-1, kin-20, gck-4, ttx-1, kpc-1, cwn-2, set-26, mig-10, ceh-48, che-3, syd-9, let-19, daf-3, lgl-1, elt-1, let-413, gap-2, dct-1, R09E10.5, asd-2, nhr-3, cam-1,
ebp-1, ebax-1, hrpa-2, zfp-1, lin-17, dnbp-1, unc-53, atf-2, egl-27, puf-9, egl-30, Y67D8C.9, rho-1, vab-1, pha-4, pbrm-1, dpy-27, kin-19, sqst-1, daf-19, alr-1, atf-6, mel-11, lin-14, eat-16,
gsp-2, set-16, sad-1, rab-11.1, eef-1A.2, spk-1, pptr-1, dyn-1, aqp-2, rrc-1, C24A8.6, klc-2, tbb-4, cst-1, csk-1, aex-3, atgp-1, pdi-2, pop-1, cdc-25.2, rga-4, unc-116, exc-4, hst-3.2, sam-10,
dlg-1, blmp-1, B0198.3, hbl-1, slo-1, stau-1, egl-44, eya-1, unc-73, nhr-25, klp-20, ldb-1, hda-4, tmc-2, rga-9, aat-3, cst-2, zfh-2, snf-1, twk-11, F26A10.2, twf-2, F47G4.4, sup-26, wnk-1,
eps-8, vab-15, let-526, epc-1, jmjd-3.1, goa-1, mbk-2, mec-8, sup-12, snrp-200, pmk-1, crt-1, cbp-1, cht-1, unc-115, tsp-14, cyd-1, nab-1, unc-51, sox-2, klp-11, hsp-3
